Compound: zafirlukast
Species: Homo sapiens
Database: DSigDB
Evidence: text mining of abstracts

Genes named with it (1):
- CYSLTR1 (cysteinyl leukotriene receptor 1): PMID 21804021, 20886028, 24971371, 23684692, 23859232
